GO term: embryonic heart tube formation
Species: Rattus norvegicus
Database: Gene Ontology annotations
Description: The process that gives rise to the embryonic heart tube. This process pertains to the initial formation of a structure from unspecified parts. The embryonic heart tube is an epithelial tube that will give rise to the mature heart.
Identifier: GO:0003144
Parent terms: is a embryonic epithelial tube formation; part of embryonic heart tube morphogenesis
Aspect: biological process
Evidence codes: ISO sequence orthology

Genes annotated directly (1):
- Hand1 (heart and neural crest derivatives expressed 1): acts upstream of or within, ISO
